# oligosaccharyltransferase complex A

Organism: Gallus gallus
Source: Gene Ontology annotations
Aspect: cellular component
Evidence codes: IEA electronic annotation

An oligosaccharyltransferase complex that contains STT3A as the catalytic subunit.

Genes annotated directly (3):
- A0A8V1AFT8: part of, IEA
- RPN2 (ribophorin II): part of, IEA
- TMEM258 (transmembrane protein 258): part of, IEA

Identifier: GO:0160226
Synonyms: OST-A
Parent terms: is a oligosaccharyltransferase complex
